L-CCG-l
Homo sapiens, Probes & Drugs

Targets (11):
- APEX1 (apurinic/apyrimidinic endodeoxyribonuclease 1): biochemical pActivity 5.0
- GRM1 (glutamate metabotropic receptor 1): agonist; biochemical pActivity 4.3
- GRM2 (glutamate metabotropic receptor 2): agonist; biochemical pActivity 6.3; cellular pActivity 6.52
- GRM3 (glutamate metabotropic receptor 3): agonist; biochemical pActivity 7.4; cellular pActivity 6.22
- GRM4 (glutamate metabotropic receptor 4): agonist; biochemical pActivity 4.3; cellular pActivity 5.4
- GRM5 (glutamate metabotropic receptor 5): agonist; biochemical pActivity 5.51
- GRM6 (glutamate metabotropic receptor 6): agonist; biochemical pActivity 6.2; cellular pActivity 6.22
- GRM7 (glutamate metabotropic receptor 7): agonist; biochemical pActivity 4.3; cellular pActivity 4.33
- GRM8 (glutamate metabotropic receptor 8): agonist; biochemical pActivity 6.2; cellular pActivity 6.4
- LMNA (lamin A/C): biochemical pActivity 8.7
- PMP22 (peripheral myelin protein 22): biochemical pActivity 4.07
